Organism: Mus musculus
Source: Alliance of Genome Resources disease annotations
Evidence codes: IEA electronic annotation

Associated genes (1):
- Clcn4 (chloride channel, voltage-sensitive 4): implicated via orthology, IEA based on CLCN4 (Hsa)

Disease: Raynaud-Claes syndrome
A syndromic X-linked intellectual disability characterized by borderline to severe intellectual disability, impaired language development, and variable additional features including; behavioral problems, psychiatric disorders, seizures, progressive ataxia, brain abnormalities, and facial dysmorphisms that has material basis in heterozygous or hemizygous mutation in the CLCN4 gene on chromosome Xp22.2.
Identifier: DOID:0112060
Synonyms: CLCN4-RELATED CONDITION; CLCN4-RELATED DISORDER; CLCN4-RELATED X-LINKED INTELLECTUAL DISABILITY SYNDROME; INTELLECTUAL DISABILITY, X-LINKED 49; mental retardation, X-linked 15; mental retardation, X-linked 49
Parent terms: is a syndromic X-linked intellectual disability; is a X-linked dominant disease
